# subthalamic nucleus

Organism: Mus musculus
Source: Alliance of Genome Resources curated wild-type expression
Aspect: anatomical structure

Genes expressed here (22):
- Usp25 (ubiquitin specific peptidase 25): (TS24, RNA in situ) PMID:10644437
- Med1 (mediator complex subunit 1): (TS28, RNA in situ) PMID:12270043
- Plp1 (proteolipid protein (myelin) 1): (TS27, immunohistochemistry) PMID:12966208
- Atp8a1 (ATPase phospholipid transporting 8A1): (TS28, RNA in situ) PMID:11015572
- L1cam (L1 cell adhesion molecule): (TS28, RNA in situ) PMID:10103075
- Wwox (WW domain-containing oxidoreductase): (TS27, immunohistochemistry) PMID:15026124; (TS28, immunohistochemistry) PMID:15026124
- Ahi1 (Abelson helper integration site 1): (TS28, immunohistochemistry) PMID:18785627
- Tspan5 (tetraspanin 5): (TS28, RNA in situ) PMID:11472858
- Dmrtb1 (DMRT-like family B with proline-rich C-terminal, 1): (TS28, RNA in situ) PMID:41630050; (TS26, RNA in situ) PMID:41630050
- Mef2a (myocyte enhancer factor 2A): (TS28, immunohistochemistry) PMID:9013788
- Calb2 (calbindin 2): (TS26, RNA in situ) PMID:22371696; (TS26, immunohistochemistry) PMID:22371696
- Chl1 (cell adhesion molecule L1-like): (TS28, RNA in situ) PMID:10103075
- Lsamp (limbic system-associated membrane protein): (TS28, RNA in situ) PMID:24633737; (TS28, knock-in reporter) PMID:24633737
- Prmt8 (protein arginine N-methyltransferase 8): (TS28, RNA in situ) PMID:17512914
- Pitx2 (paired-like homeodomain transcription factor 2): (TS27, RNA in situ) PMID:9026314
- Rxfp3 (relaxin family peptide receptor 3): (TS28, RNA in situ) PMID:15351514
- Spock3 (sparc/osteonectin, cwcv and kazal-like domains proteoglycan 3): (TS28, RNA in situ) PMID:25138526; (TS27, RNA in situ) PMID:25138526
- Pphln1 (periphilin 1): (TS28, knock-in reporter) PMID:19621438
- Adam11 (a disintegrin and metallopeptidase domain 11): (TS28, RNA in situ) PMID:12088751
- Scgn (secretagogin, EF-hand calcium binding protein): (TS27, immunohistochemistry) PMID:20529129
- Adcy1 (adenylate cyclase 1): (TS28, RNA in situ) PMID:15844169
- Hapln4 (hyaluronan and proteoglycan link protein 4): (TS28, RNA in situ) PMID:14550776; (TS28, immunohistochemistry) PMID:14550776

Identifier: EMAPA:35839
Parent terms: is a brain nucleus; part of prethalamus
